Organism: Danio rerio
Source: Alliance of Genome Resources disease annotations
Evidence codes: IEA electronic annotation

Associated genes (3):
- lum (lumican): implicated via orthology, IEA based on Lum (Mmu)
- col5a1 (collagen type V alpha 1 chain): implicated via orthology, IEA based on COL5A1 (Hsa), Col5a1 (Mmu)
- col5a2a (collagen, type V, alpha 2a): implicated via orthology, IEA based on Col5a2 (Mmu)

Disease: Ehlers-Danlos syndrome classic type 1
An Ehlers-Danlos syndrome that is characterized by loose-jointedness and fragile, bruisable skin that heals with peculiar 'cigarette-paper' scars and that has material basis in heterozygous mutation in the collagen alpha-1(V) gene (COL5A1) on chromosome 9q34.
Identifier: DOID:14720
Synonyms: EDS1; EDSCL1; EDS I; Ehlers-Danlos syndrome, classic severe form; Ehlers-Danlos syndrome, classic type; Ehlers-Danlos syndrome, Gravis type
Parent terms: is a autosomal dominant disease; is a Ehlers-Danlos syndrome
